# potassium channel inhibitor activity

Organism: Danio rerio
Source: Gene Ontology annotations
Aspect: molecular function
Evidence codes: IBA biological aspect of ancestor

Binds to and stops, prevents, or reduces the activity of a potassium channel.

Genes annotated directly (2):
- wnk3 (WNK lysine deficient protein kinase 3): enables, IBA
- wnk4a (WNK lysine deficient protein kinase 4a): enables, IBA

Identifier: GO:0019870
Parent terms: is a ion channel inhibitor activity; is a potassium channel regulator activity
